GO term: spermatoproteasome complex
Species: Homo sapiens
Database: Gene Ontology annotations
Description: A proteasome specifically found in mammalian testis. Contains the proteasome activator PA200 in the regulatory particle, and beta1i, beta2i, beta5i and/or alpha4s in the core (20S) subunit. Beta1i, beta2i and beta5i are inducible catalytic subunits, closely related to beta1, beta2 and beta5. Alpha4s is a sperm-specific 20S subunit, but unlike other alternative 20S subunits alpha4s lies in the outer alpha-ring and lacks catalytic activity.
Identifier: GO:1990111
Parent terms: is a proteasome complex
Aspect: cellular component
Evidence codes: IBA biological aspect of ancestor; IEA electronic annotation; ISS sequence or structural similarity; NAS non-traceable author statement

Genes annotated directly (18):
- PSMA1 (proteasome 20S subunit alpha 1): part of, NAS PMID:35377789
- PSMA2 (proteasome 20S subunit alpha 2): part of, NAS PMID:35377789
- PSMA3 (proteasome 20S subunit alpha 3): part of, NAS PMID:35377789
- PSMA4 (proteasome 20S subunit alpha 4): part of, NAS PMID:35377789
- PSMA5 (proteasome 20S subunit alpha 5): part of, NAS PMID:35377789
- PSMA6 (proteasome 20S subunit alpha 6): part of, NAS PMID:35377789
- PSMA8 (proteasome 20S subunit alpha 8): part of, NAS PMID:35377789; ISS; IEA
- PSMB1 (proteasome 20S subunit beta 1): part of, NAS PMID:35377789
- PSMB10 (proteasome 20S subunit beta 10): part of, ISS; IEA
- PSMB2 (proteasome 20S subunit beta 2): part of, NAS PMID:35377789
- PSMB3 (proteasome 20S subunit beta 3): part of, NAS PMID:35377789
- PSMB4 (proteasome 20S subunit beta 4): part of, NAS PMID:35377789
- PSMB5 (proteasome 20S subunit beta 5): part of, NAS PMID:35377789
- PSMB6 (proteasome 20S subunit beta 6): part of, NAS PMID:35377789
- PSMB7 (proteasome 20S subunit beta 7): part of, NAS PMID:35377789
- PSMB8 (proteasome 20S subunit beta 8): part of, ISS; IEA
- PSMB9 (proteasome 20S subunit beta 9): part of, ISS
- PSME4 (proteasome activator subunit 4): part of, ISS; IBA; IEA
